Organism: Mus musculus
Source: MSigDB 2026.2.Mm, GO biological process

Members (33):
Chuk, Ddx3x, Dhx36, Dhx9, Flt3, Gbp4, Havcr2, Hmgb1, Hspd1, Ifih1, Irf3, Irf5, Irf7, Mavs, Mmp12, Nlrc3, Nmb, Nmbr, Nmi, Ptpn22, Ptprs, Rigi, Setd2, Stat1, Tbk1,
Tlr3, Tlr4, Tlr7, Tlr8, Tlr9, Traf3ip3, Trim65, Zc3hav1

Gene list: GOBP_INTERFERON_ALPHA_PRODUCTION
interferon-alpha production
Exact source: GO:0032607
